Organism: Drosophila melanogaster
Source: Gene Ontology annotations
Aspect: molecular function
Evidence codes: IBA biological aspect of ancestor; IEA electronic annotation; ISS sequence or structural similarity

Genes annotated directly (1):
- Icmt (Isoprenylcysteine carboxyl methyltransferase): enables, IEA; IBA; ISS PMID:29051265

GO term: protein C-terminal S-isoprenylcysteine carboxyl O-methyltransferase activity
Catalysis of the reaction: S-adenosyl-L-methionine + protein C-terminal S-farnesyl-L-cysteine = S-adenosyl-L-homocysteine + protein C-terminal S-farnesyl-L-cysteine methyl ester.
Identifier: GO:0004671
Synonyms: protein-S-isoprenylcysteine O-methyltransferase activity
Parent terms: is a protein C-terminal carboxyl O-methyltransferase activity; is a S-adenosylmethionine-dependent methyltransferase activity
